microRNA set: FBXO27
Species: Homo sapiens
Database: miEAA, miRTarBase mature

microRNAs (17):
- hsa-miR-122-5p
- hsa-miR-143-5p
- hsa-miR-3135b
- hsa-miR-3622b-5p
- hsa-miR-3652
- hsa-miR-3672
- hsa-miR-4294
- hsa-miR-4423-5p
- hsa-miR-4430
- hsa-miR-504-3p
- hsa-miR-5693
- hsa-miR-5698
- hsa-miR-6499-3p
- hsa-miR-6501-5p
- hsa-miR-6864-3p
- hsa-miR-744-3p
- hsa-miR-8055
